Set: positive regulation of detection of mechanical stimulus involved in sensory perception of touch (GO:1905789)
Species: Caenorhabditis elegans
Database: WormEnrichr library Coexpression Predicted GO Biological Process 2018
Set type: genes predicted for the term from their co-expression with genes already linked to it

Genes (200):
bug-1, egl-36, nmr-1, mec-12, gcy-32, lgc-36, rbf-1, sra-12, twk-17, kvs-1, unc-103, lron-14, npr-26, pde-4, cho-1, sng-1, lgc-56, lgc-58, egl-23, srh-130, dop-3, daf-7, snet-1, unc-47, exp-1,
tbc-16, scd-2, gsa-1, srbc-66, bbs-8, F26E4.3, madd-4, amt-3, unc-41, acy-1, trk-1, lgc-26, ncx-4, unc-77, npr-27, npr-16, gnrr-4, lgc-39, lite-1, rab-3, dop-1, srd-28, cpna-4, kin-1, mgl-3,
slo-2, rga-6, ser-7, clip-1, gly-12, cat-1, unc-18, unc-30, lim-4, snn-1, acr-12, unc-8, cmk-1, glr-5, mcp-1, tmc-1, ncx-5, unc-36, npr-28, unc-104, ift-139, unc-2, tag-180, lgc-41, glr-1,
inpp-1, avr-14, lgc-38, snt-1, dop-2, unc-122, pdfr-1, acr-9, glc-3, ins-6, flp-8, twk-48, snt-4, capa-1, che-12, tbc-8, gcy-18, deg-3, des-2, cle-1, unc-80, cka-2, unc-4, unc-79, abts-3,
unc-17, Y57G11C.22, flp-9, gbb-2, lgc-4, F10E7.9, snt-7, aex-2, ckk-1, mec-9, dop-5, rgs-3, trp-1, sad-1, che-11, cab-1, unc-9, egl-21, ZK470.1, acy-2, syd-1, flp-12, gcy-8, qui-1, twk-43,
osm-1, nlp-14, kin-29, F21D12.3, F09G8.5, F43C9.2, mec-3, unc-58, acr-23, nlp-1, sem-4, klu-1, osm-5, mps-1, aex-3, irk-1, unc-86, cdka-1, tbc-18, npr-18, daf-38, lgc-46, ccb-1, dat-1, srh-268,
daf-37, gar-2, mec-1, cal-4, ser-2, gar-1, acr-2, dhhc-11, unc-14, nca-2, jnk-1, cdkl-1, plc-1, cpna-5, odr-2, tyra-2, ptl-1, tig-2, sol-1, mec-7, lgc-24, ida-1, rimb-1, egl-2, cup-4,
mec-17, rab-37, sbt-1, ubc-17, unc-13, cha-1, mec-2, tyra-3, mec-10, unc-43, acr-14, mod-1, mec-18, unc-10, marc-5, unc-25, mec-4, lgc-12, flp-1, ckr-2, npr-3, egl-47, pde-1, ins-3, lgc-57
